Compound: CVT-6883
Species: Homo sapiens
Database: DSigDB
Evidence: Therapeutic Target Database

Inhibitor (4):
- ADORA1 (adenosine A1 receptor)
- ADORA2A (adenosine A2a receptor)
- ADORA3 (adenosine A3 receptor)
- ADORA2B (adenosine A2b receptor)
